Disease: hyperphosphatasia with impaired intellectual development syndrome 5
Species: Drosophila melanogaster
Database: Alliance of Genome Resources disease annotations
Description: A hyperphosphatasia with impaired intellectual development syndrome that has material basis in homozygous or compound heterozygous mutation in the PIGW gene on chromosome 17q12.
Identifier: DOID:0070432
Synonyms: glycosylphosphatidylinositol biosynthesis defect 11; GPIBD11; HPMRS5; HYPERPHOSPHATASIA WITH INTELLECTUAL DISABILITY SYNDROME 5; Hyperphosphatasia with Mental Retardation Syndrome 5; PIGW-RELATED CONDITION
Parent terms: is a hyperphosphatasia with impaired intellectual development syndrome; is a Glycosylphosphatidylinositol Deficiency
Evidence codes: IEA electronic annotation

Associated genes (2):
- PIG-Wa (Phosphatidylinositol glycan anchor biosynthesis class W a): implicated via orthology, IEA based on PIGW (Hsa)
- PIG-Wb (Phosphatidylinositol glycan anchor biosynthesis class W b): implicated via orthology, IEA based on PIGW (Hsa)
